Organism: Homo sapiens
Source: Enrichr library Rummagene signatures
Set type: gene sets mined from supplementary tables of open-access papers
Resource: https://rummagene.com/

Labelled up (62):
AIMP2, ALKBH2, APOO, ATIC, BOP1, BYSL, BZW2, CAMKK1, CHD7, COPRS, CTPS1, DHODH, DKC1, DPH2, EBNA1BP2, EBPL, FARSB, FKBP11, GART, GPATCH4, HDHD5, HK2, IARS1, IFRD2, ITK,
MAT2A, MCRIP2, METTL1, MRPL24, MTHFD1, MTHFD1L, NLN, NME1-NME2, NME2, NME2P1, NOLC1, PDK1, PEMT, PIK3C2B, PNPT1, POLD2, POLR1B, POLR3H, PPAT, PRDX4, PRMT3, PUS7, RBFA, RNF144A, RNF157,
RPP40, RRS1, RSAD2, SLC29A1, SRM, STING1, STK3, SYNE2, TTLL12, UBXN8, WDR12, WDR3

Gene list: PMC9327741-Table 1.xlsx-Table S4 UP By IL-6-Unnamed 2
Study: PMC9327741
